PMC7916550 F5
Homo sapiens, Enrichr library PFOCR Pathways 2023

Study: PMC7916550
Set type: genes read from a pathway figure of a published paper
Resource: https://pfocr.wikipathways.org/

Genes (23):
ZC3H12B LOXL2 TUFT1 MC5R NIP7 TIMM10 H6PD CENPK RBP5 PAPLN RRM2 EPS15L1 TGFBR2 DZIP1 GINS1 PIKFYVE SGCG GRHPR SLIRP CDKN2B CPEB3 NMRK2 COL10A1
